NB17
Homo sapiens, Harmonizome dataset GDSC Cell Line Gene Expression Profiles

Set type: cell line
Association: gene-cell line associations by differential expression of gene across cell lines
Measurement: gene expression by microarray

High expression (324):
MMP19, CAMSAP1, MTNR1A, LRRN3, NPY2R, SNRNP35, CHRM2, TAF5, INCENP, KNTC1, MAB21L1, ADRA2A, NCOA6, DNA2, ZNF510, RHBG, GNG3, SYT1, XRCC5, HNRNPU, CBX1, SUV39H2, ENDOG, SMC3, PPM1E,
TNRC6B, CALY, ST8SIA2, HAND2, GJC1, GPR50, DLEU2, PXMP2, ZIC3, PHOX2A, BMPR2, CNTN1, TMEFF1, AGTR1, YWHAH, NBEA, UBE2N, ABCC8, SIRT4, GARNL3, RIT2, AGMAT, FBXO21, RNF20, SLC2A3P1,
SLC22A7, HAND1, SUPT20H, TDRD12, DTX3, MEIS1, ILF2, GFRA2, FAIM2, NKRF, DKKL1, EIF4ENIF1, RIMBP2, GSK3A, LANCL1, NUDT1, CLEC4E, ZBTB39, AKAP11, TEX15, RANBP1, AQP8, PPM1D, KLHL23, SLC6A2,
H4C6, RAD51C, SUMO1, ZFP37, ZNF124, PSMC5, CENPF, DOLPP1, SNAP91, CKAP2, MAOA, CUL3, DLGAP2, KCNAB1, ARVCF, HAND2-AS1, KLRA1P, GRK5, SMAD9, PPP4R3B, RMI1, TAC3, MMD, ZMAT4, GDAP1L1,
PRPS1L1, PPP2R2D, NDRG4, UBE2NL, SCN3B, APLNR, PRPH, MAB21L2, ACVR1B, ATP6V1G2, APC2, EP400, SEC61A2, SLC4A8, KCNH4, CREB1, MLLT11, HLTF, SRSF9, IFNA14, CHST2, ZIM2, CDK6, NAALAD2, ICA1,
LILRB5, LRRTM2, ZFP30, RNFT2, SSTR2, FRZB, NTRK3, PUS7L, ID2B, TOMM22, MEIS2, HMGCR, GPR19, DIRAS2, GRIN2B, KIR2DL1, TPM3, GRIA2, ZNF287, ZBTB6, POGZ, MPPED2, CBLN1, TEAD1, TLX2,
MYT1, TBX3, PRO2964, MECP2, RC3H2, TCEAL1, KCNC1, RSPH14, ZNF253, MPHOSPH9, PPP1R3A, CSNK1G3, ADIPOQ, ANKLE2, RUNDC3B, DCAF7, CTAGE1, XPO7, SYT11, FUZ, TAF6L, STX2, YAF2, HNRNPM, TAB1,
RBM4B, KRT38, SDK1, ZNF613, CNGB1, ADAM5, SENP7, CHRNA5, POLR2F, KIF1A, CRKL, SS18L1, OR5I1, PRRC2B, PAK5, GABRG3, CACNA2D1, DAB1, CYP3A43, CTNND2, FEV, FRMD4B, ELAVL4, CCR4, NDUFB3,
CEP170, LOC644450, LTB4R2, ART1, CCT3, LDHC, TLE4, EPHA5, TBXT, BRIP1, ZSCAN26, PCDHA9, SLC16A10, MS4A12, TDRKH, CHML, ELAVL3, SARNP, FAM168A, ATF7IP, LRBA, PCDHA2, SAP30, AMOT, TMEM255A,
BCLAF1, B3GALT2, HRH4, NCBP1, GATA2, NPY, NME1, KPNA3, MYCN, MPP2, SRSF3, ZNF536, CERK, SLC5A7, HELZ, NMNAT2, HTR1E, N4BP2L2-IT2, PTCH1, PIGV, CHGA, CLASP2, GRK4, SIX3, AKAP4,
GRIA3, PHOX2B, SERPINA10, ADAMTS20, MCC, SYN2, RFC3, SF3B1, ZNF507, KIAA0408, EDDM3A, CAMKV, HERC1, ZNF235, GRIN1, ISCA1, CHST15, NAP1L3, NETO2, RUNDC3A, GTF2E1, UGT2B4, KCNN2, EXO1, NLGN4X,
CCL25, CCL27, GABRA4, GPR132, MEX3D, SRSF2, HDAC2, VPS72, LENEP, NAA35, PARG, PRKAR2B, GNG4, EXOG, MYCNOS, INSL5, HSPE1, GAP43, PKD2L1, TMEM35A, SYNJ1, CACNG3, IP6K2, DBH, SCN8A,
ASH1L, SMC4, ZNF711, ZNF197, ZNF532, ZNF528, KRT32, ATP2B3, CUX2, SETMAR, MAPK8, H2BC3, CYP4A11, RNF34, CHRNA3, TPO, NT5DC2, LRRC37A, KIF5C, PCGF1, SRSF7, MS4A6A, GNAT3, ASXL1

Low expression (245):
COQ6, UBIAD1, RCE1, ANKRD13C-DT, STK3, IQGAP1, P4HA1, PEF1, FAHD2A, TRIP10, ZFP36, WWP1, TM2D1, MT1G, CIB1, PEX14, ENTPD5, CHCHD7, FYCO1, SNAP23, FBXW4, SHARPIN, KCMF1, GPATCH3, STXBP3,
ITGA5, COTL1, NDUFC1, ALDH9A1, CASP9, STX5, PCCB, FAM111A, CLIC1, HLA-B, GABARAPL1, ATP9B, HPS6, TMEM123, BCL10, SRPRA, GSN, NINJ1, NT5C2, SAT1, GMDS, ANXA11, MAP2K5, IFITM2, ABHD4,
TM9SF1, RIPK2, ZDHHC24, BCAR3, DUSP22, TAF10, PGAP3, RBCK1, TMED10, ITGA6, RRAS, SNHG3, HLA-G, RNF19B, DMAC2L, SNX16, RNF31, BTN3A2, ADAM17, LRP10, SIK1, MECR, CDC42, MTCP1, CSRP1,
OSTF1, ANXA4, GSTK1, GNG5, CCPG1, ASTE1, EDEM1, WWP2, VRK3, IFNAR1, STX4, IL17RA, TFE3, TRAM1, RAB3GAP1, RABGGTB, APOL6, SIN3B, ZFAND3, MKLN1, DHRS1, TMEM87A, TAPBP, MVP, SSX2IP,
SIPA1, GNPTAB, RHOG, PSMF1, AP5Z1, KCTD13, F11R, SUCLG2, LSM8, PPCS, PDIA4, AAMP, PLP2, MYO5C, PSME1, GLTP, SLC16A3, COG7, CA5B, TAGLN, TIMP1, FXYD5, ANXA2, HMGCL, CD99,
LY96, CALCOCO2, ACADVL, ANXA2P2, TRIM62, ZNF593, RETSAT, ZFTRAF1, ZHX2, RNF6, EHD4, CAPN3, PHF7, TRIM5, LGALS1, ELP4, COG5, S100A11, DNAJC8, NPC2, BTN2A2, B4GALT1, THG1L, CASP6, TMBIM4,
SFTPC, UBXN6, DNPEP, STX7, HIPK3, PIGH, HMBS, DYNC2LI1, OCEL1, SGK3, PPP1R15A, TMED9, DNM2, SYPL1, STAT3, ECI2, RRAGC, PRR13, POLG, VPS11, MACROD1, DAP, MMACHC, PPIB, AKR7A2,
TBX19, PTK2B, CARS1, SGK1, ATXN2L, INTS8, AKAP13, TUBA3C, BMP6, STIM1, RUFY1, LHPP, ZC3HAV1, FAH, SYF2, MED8, TAF13, WSB1, CASP7, ELOVL1, SERPINH1, PGGHG, TRIT1, CDK10, ADH5,
POLR1C, MICB, SLC38A6, APOL2, LIMK1, FOSL2, DAD1, GTF2H5, KRT8, GMIP, TGM2, MRPS10, S100A10, NRN1, SLC7A11, RPS20, IFIH1, GPATCH2, CDC37, DHRS4, WARS1, HLA-E, GSS, NRDC, RRBP1,
HYOU1, VPS33B, HAP1, DHDDS, PRICKLE3, ANXA1, UNC93B1, TMC5, ITGA10, TESK2, KRT18, BHLHE40, TAF9B, MBD2, TNFAIP3, TRAPPC9, PDLIM2, DPAGT1, ELSPBP1, TTC27
